Organism: Caenorhabditis elegans
Source: WormEnrichr library GO Biological Process AutoRIF Predicted zscore
Set type: genes predicted for the term from their co-expression with genes already linked to it

Genes (200):
nfki-1, unc-1, lin-18, lpr-2, cpna-5, shl-1, bug-1, aex-3, spv-1, Y54G2A.26, F46G10.2, dyc-1, bar-1, unc-103, gei-1, unc-79, unc-64, unc-7, zfh-2, exc-7, nep-26, dnbp-1, ptp-1, dgk-1, F07H5.4,
hlh-11, rig-6, xbx-5, nhr-45, unc-80, M02E1.1, ZK470.2, egl-19, C26D10.6, mgl-2, unc-2, F26F12.3, sma-9, ncs-2, dep-1, gid-2, dlk-1, rpy-1, ras-1, trk-1, gbb-1, ist-1, F28C1.3, soc-2, ccch-1,
ztf-17, unc-73, madf-9, tax-6, mpz-1, hir-1, mef-2, M03C11.1, gpcp-1, ilcr-1, lin-59, dop-5, Y54G2A.11, tom-1, rskn-2, K05F1.6, acy-3, T01E8.1, snf-3, lev-10, gfrl-1, daf-5, tpa-1, marc-5, mig-39,
rbf-1, lim-9, sem-4, W06H8.6, seb-3, unc-14, unc-13, T13H5.1, unc-83, kin-36, vhp-1, mlk-1, ncx-2, unc-18, clip-1, ccb-1, ampd-1, DH11.5, fbxa-24, kcc-2, unc-9, aat-5, T12A7.2, deb-1, nlg-1,
olrn-1, shn-1, gpa-7, glt-4, dgk-5, lin-2, let-756, atln-2, wdr-62, ptl-1, ncx-4, frm-3, saeg-1, F21D12.3, nhr-1, nhr-3, pde-6, C44H9.5, pdfr-1, kin-1, unc-43, Y15E3A.4, tps-1, K02A6.3, nhr-88,
ceh-18, K03A11.5, Y43E12A.2, slo-1, ckr-2, ZC190.4, egl-44, lgc-39, plc-1, kin-2, pry-1, hlh-30, rgs-6, lec-3, lin-14, unc-49, abts-3, egl-8, F32B5.6, nhr-120, pde-4, pes-7, nhx-4, klp-4, T23F2.2,
pitp-1, C46H11.10, C34F6.10, hda-4, qui-1, exc-5, nep-21, camt-1, F32B5.7, acs-17, egl-10, unk-1, lgc-50, atgp-1, crim-1, pde-1, srr-4, C14A4.12, nrx-1, jnk-1, twk-8, nca-2, ncr-1, mrp-1, sipa-1,
cest-26, dmsr-1, pef-1, T28D6.4, nhr-19, H10E21.5, bam-2, ZC581.9, inx-1, unc-10, jph-1, unc-36, nhr-14, unc-53, unc-82, ace-2, fbxl-1, kin-29, unc-16, egl-15, nep-11, dyn-1, ifbp-1, hif-1, syx-2

Set: response to reactive oxygen species (GO:0000302)
